# Ropivacaine Action Pathway

Organism: Rattus norvegicus
Source: PathWhiz, Enrichment Map gene sets
Note: members projected from human orthologs

Genes (27):
Adra1a, Atp1a1, Atp1a2, Atp1a3, Atp1a4, Atp1b1, Atp1b2, Atp1b3, Cacna1a, Cacna2d2, Cacnb1, Chrna4, Chrnb2, Drd1, Fxyd2, Grin1, Grin2a, Htr1a, Kcnd2, Oprm1, Pcsk2, Pomc, Scn10a, Scn1b, Slc6a2,
Slc6a3, Slc6a4

Identifier: PW000410
